microRNA set: ZFP42
Species: Homo sapiens
Database: miEAA, miRTarBase mature

microRNAs (15):
- hsa-miR-3689d
- hsa-miR-6851-5p
- hsa-miR-6086
- hsa-miR-455-3p
- hsa-miR-6807-5p
- hsa-miR-323b-3p
- hsa-miR-4704-5p
- hsa-miR-377-5p
- hsa-miR-3117-5p
- hsa-miR-1277-5p
- hsa-miR-7847-3p
- hsa-miR-5692b
- hsa-miR-6516-5p
- hsa-miR-6499-3p
- hsa-miR-5692c
